Organism: Mus musculus
Source: Enrichr library TargetScan microRNA 2017
Set type: predicted targets of a microRNA
Resource: http://www.targetscan.org/

Genes (1198):
2900026A02Rik, Grp, Abhd14b, Abi3, Ablim1, Ablim3, Abra, Acadm, Acbd5, Acot11, Acox3, Acss1, Acss2, Acta1, Acvr2b, Adam19, Adamts15, Adamts18, Adamts2, Adarb2, Adat2, Adcy1, Add2, Adgrf4, Adrb3,
Afap1, Aff2, Agap2, Agap3, Agpat3, Agpat4, Agps, Akap11, Akap5, Akirin1, Akt1s1, Akt3, Aldh1l1, Aldh3a2, Aldh7a1, Alg9, Als2, Amer1, Ammecr1, Angel2, Angpt2, Ankrd6, Ankub1, Anp32a, Antxr2,
Ap1g1, Ap1s3, Ap2b1, Ap3s2, Arap2, Arf3, Arfgef2, Arhgap25, Arhgap36, Arhgap44, Arhgap9, Arhgef12, Arhgef37, Arhgef7, Arhgef9, Ark2c, Arl5a, Arpp19, Arsb, Asb8, Ascl1, Asic1, Asph, Asxl2, Atad3a,
Atoh8, Atosb, Atp10d, Atp13a3, Atp1b2, Atp2b4, Atp5if1, Atp6v0a2, Atp7b, Atp8a2, Atxn1l, Atxn7l1, Auts2, Avil, Azin2, B3gat1, B3gnt7, Baalc, Bace1, Bahcc1, Barx1, Bcat1, Bckdhb, Bcl2l2, Bcl9l,
Bcr, Bend2, Bex1, Bglap, Bicral, Bloc1s5, Bmp6, Bnip3l, Brwd1, Bsdc1, C10ORF55, C11ORF87, C11ORF96, C12ORF76, C14ORF180, C15ORF38-AP3S2, C16ORF58, C17ORF50, C18ORF32, C1ORF198, C1ORF21, C1ql4, C20ORF194, C2cd5, C2ORF42,
C4ORF26, C5ORF15, C6ORF89, C8ORF82, Ca12, Cachd1, Cacnb2, Cacnb4, Cacng2, Cacng7, Cadm2, Calhm3, CALML5, Camk2a, Camkk2, Camta1, Capn1, Capn9, Capzb, Card10, Carf, Cartpt, Caskin1, Casp2, Cavin3,
Cavin4, Cbfa2t3, Cbx5, Ccdc33, Ccm2l, Ccnd3, Ccr5, Cd207, Cd300e, Cd84, Cdc42se2, Cdh3, Celsr2, CENPS-CORT, Cep131, Cep135, Cep19, Cep43, Cep68, Cep83, Cert1, Cfap263, Chad, Chd5, Chek2,
Chit1, Chm, Chrdl1, Chrna2, Chrna4, Chst11, Ciao3, Cilk1, Cldn19, Clec3a, Clint1, Clmn, Clrn1, Clvs1, Cmklr1, Cndp2, Cngb1, Cnih2, Cnksr3, Cnnm4, Cnot8, Cnppd1, Cnpy1, Cntnap2, Coa5,
Cobl, Col12a1, Col19a1, Col24a1, Col4a5, Col5a1, Col8a2, Colec12, Coro1c, Coro2a, Cort, Cox11, Cox6c, Cplx3, Cpne1, Cps1, Cpxm2, Cramp1, Creb5, Crhbp, Crim1, Crispld1, Crispld2, Crtc3, Csnk1d,
Csnk1g1, Csnk2a2, Csrnp1, Csrnp3, Cstf2, CT45A5, Ctdnep1, Ctdsp2, Ctdspl, Ctif, Ctnnbip1, Ctxn2, Cul3, Cul5, Cux2, Cx3cl1, Cx3cr1, Cxcl14, Cxcl9, CXORF38, Cyb5rl, Cyp19a1, Cyth1, Cyth4, Cyyr1,
D630045J12Rik, Daam1, Dab2, Dag1, Dagla, Dcaf12l1, Dcaf17, Dcaf4, Dcbld2, Dclk1, Dcp1a, Dcun1d1, Dcun1d5, Dennd1a, Dennd4b, Dennd5a, Dffa, Dgkg, Cit, Dio2, Dio3, Disc1, Dlc1, Dleu7, Dlg2,
Dlgap1, Dlgap2, Dlx1, Dmpk, Dmwd, Dnajb12, Dnajc5, Dnajc5g, Dnajc8, Dnm1l, Dock8, Dok6, Dok7, Dph6, Dpp10, Dpy19l2, Drp2, Drc2, Drd2, Dst, Dtna, Dtx1, Dusp16, Dusp4, Eeig1,
Efnb2, Efs, Eif1ax, Eif4b, Eif4e3, Eif4g3, Eif4h, Elac2, Elf3, Eloa, Emilin3, Enc1, Engase, Enho, Enkur, Enpep, Enpp6, Entpd7, Hlf, Epha3, Ephb2, Ephb3, Epn2, Eppin, Eps15,
Erbb4, Erbin, Ercc4, Erich3, Esam, Esco1, Espnl, Esr1, Esrp2, Esyt3, Etnk2, Ets2, Etv1, Exd2, Eya3, Ezh1, F13a1, Fabp3, Faf2, Fam120c, Fam171a1, Fam20b, Fam222a, Fam53c, Fanci,
Fasn, Fat2, Fbxl17, Fbxo21, Fbxo25, Fbxo28, Fbxo32, Fcrl6, Fem1c, Fermt1, Fes, Fgf12, Fgf14, Fhl1, Fhod3, Flt1, Flywch1, Fmnl3, Fmo2, Fnbp1, Fndc5, Foxc2, Foxn2, Foxo3, Frmpd2,
Ftcd, Fut4, Fut8, Fzd2, Gabbr1, Galk2, Galns, Galnt12, Galnt7, Galnt9, Ganc, Garnl3, Gas2l1, Gas7, Gata6, Gatad2b, Gchfr, Gde1, Gdpd5, Gemin4, Gfap, Gfod1, Gfra2, Gid4, Git2,
Glg1, Glis2, Glyat, Glyctk, Gm50487, Gnao1, Gnaz, Gnl1, Golga7b, Gpa33, Gpat4, Gpc6, Gpd1, Gpd2, Gpr107, Gpr26, Gpr37l1, Gramd4, Grik3, Grin2a, Grin2c, Grin3a, Grk3, Grm6, Grn,
Gsg1l, Gstm4, Gtf3c4, Gucy1a1, Gucy1b1, Gucy2c, Gys1, H13, H1f7, H2bc11, Hacd2, Hbegf, Hccs, Hcfc1, Hcfc2, Hcls1, Hcn1, Hcn4, Hdac11, Hdac4, Hebp1, Hectd3, Hemk1, Hes2, Hes6,
Heyl, Hhla1, Hif1an, Hipk2, Hmg20a, Hmgb3, Hmgcll1, Hmgxb4, Cpd, Hook3, Hoxa5, Hoxd8, Hrh3, Hrh4, Hs6st1, Htr4, Htt, Hyal1, Hycc1, Ica1l, Idh1, Idh3a, Ids, Iffo2, Ifitm10,
Igf1, Igf2bp1, Iglon5, Igsf9, Ikzf1, Ikzf2, Il13ra1, Il18bp, Il1rap, Il22ra2, Il2ra, Il31, Il6ra, Ipo9, Iqcf3, Iqcg, Irag1, Irf9, Isl1, Isl2, Itgav, Itln1, Itprip, Jade2, Jcad,
Jmjd4, Jmy, Jph1, Kat6a, Kcmf1, Kcnc1, Kcne1, Kcne3, Kcne4, Kcnh1, KCNK17, Kcnq4, Kcnt1, Kctd21, Kctd3, Kdm2b, KIAA0355, KIAA1211, KIAA1522, KIAA1755, Kif1c, Klf5, Klhl13, Klhl3, Klk13,
Klkb1, Kmt2a, Kndc1, Kpna4, Kremen1, Krtap24-1, Kti12, Lancl1, Lca5, Lcn8, Lcp2, Ldb1, Ldlr, Ldlrad4, Ldlrap1, Lgals12, Lgals8, Lgi4, Lhx1, Lifr, Lima1, LINC00598, LINC01465, Lingo4, Lman1,
Lmo7, Lmod3, Lmx1a, Lnp1, Loxl4, Lpar6, Lrrc55, Lrrc8b, Lrrfip1, Lrrtm2, Lsamp, Luzp1, Lyrm1, Lztr1, Lzts2, Mab21l3, Mak16, Mamld1, Man1a2, Map1a, Map2k7, Map3k7, Map6, Map7d2, Mapk1,
Mapk8ip1, Mapk8ip3, Marchf1, Mark2, Marveld1, Maz, Mbl2, Mbnl3, Mcl1, Mcm5, Mecp2, Med17, Med29, Mef2d, Meiob, Meox1, Mettl9, Mfap3l, Mfap4, Mfn2, Mga, Midn, Mif, Mims2, Mip,
Mipep, Mitf, Mki67, Mknk1, Mlh3, Mlxip, Mmp24, Mnt, Mnx1, Mon1b, Mpeg1, Mrgbp, Mrm2, Mrps11, Mrps24, Msrb1, Mtg1, Mtor, Mtpap, Mtus1, Mul1, Myb, Myh7, Mylk, Mylk4,
Mylpf, Myo19, Myorg, Myrf, Mysm1, N4bp1, N4bp3, Nags, Nalf1, Nalf2, Nanos1, Nanp, Nap1l1, Napepld, Natd1, Nav1, Nav2, Ncam1, Ncan, Nckap5l, Ncoa4, Ndrg1, Ndst1, Ndst3, Ndufa10,
Nedd4l, Negr1, Neurog3, Nfasc, Nfat5, Nfib, Nfrkb, Nhlh1, Nhlrc1, Niban2, Nin, Nipal3, Nkd1, Nkx2-9, Nlgn3, Nlrc3, Nmt2, Nmur1, Nol12, Arc, Notch1, Notch2, Npas2, Npnt, Nr2c2,
Nr3c1, Nr4a3, Nr5a2, Nrarp, Nrbp2, Nrsn2, Nrxn3, Nt5dc3, Nt5e, Ntn1, Nuak1, Nudc, Nuf2, Nufip2, Numbl, Nus1, Nutf2, Nxf1, Nxph3, Ogg1, Opalin, Osbpl2, Osbpl7, Otof, Otud5,
Otud7b, P2ry12, Pabir1, Pabir3, Pacs2, Pacsin2, Pafah2, Pag1, Paqr8, Parm1, Pate1, Pax2, Pax7, Pcbd1, Pcdh1, Pcna, Pcnx2, Pde1b, Pde2a, Pdlim4, Pdx1, Pet117, Pex10, Pex13, Pgr,
Phactr2, Phactr3, Phf19, Phf20, Phf21a, Phf24, Phka1, Phox2b, Phtf2, Pianp, Picalm, Pin1, Pitpna, Pitpnc1, Pitpnm2, Pkdcc, Pknox2, Plcb2, Pld5, Plekha6, Plekhb1, Plekhb2, Plekhm1, Plekhm3, Plk4,
Plod2, Plpbp, Plxdc1, PMF1-BGLAP, Pnisr, Pnpla6, Pold3, Poldip3, Pole, Pole3, Rbp7, Pomt2, Ppip5k2, Ppm1e, Ppme1, Ppp1r11, Ppp1r12b, Ppp1r14a, Ppp1r16b, Ppp2r1b, Ppp2r5d, Ppp4r1, Ppp4r4, Prcd, Prdm10,
Prdm13, Prelid1, Mbp, Prima1, Prkaca, Prkcb, Prkcz, Prkd3, Prmt2, Prmt6, Prnd, Prok2, Prom2, Prr14, PRR23C, Prr29, Prrt4, Prrx1, Prtn3, Prune2, Psd4, Pskh1, Psmb2, Ptgir, Ptgr3,
Ptk2, Ptpn21, Ptpro, Ptprr, Pwwp2a, Pxk, Pxmp4, Qki, R3hcc1l, Rab11fip4, Rab22a, Rab28, Rab30, Rab37, Rab39b, Rab3b, Rab3c, Rab5b, Rab8a, Rab8b, Rabl3, Ralyl, Ranbp10, Rapgef5, Rassf8,
Raver1, Rbfa, Rbfox2, Rbm33, Rbms3, Rell2, Ret, Rffl, Rfx2, Rfx5, Rfx7, Rgs5, Rgs6, Rgs9bp, Rhcg, Rhod, Rhof, Rhoq, Rhou, Rhpn1, Rims2, Rims4, Rmnd5a, Rnd1, Rnf144b,
Rnf150, Rnf24, Rnf26, Rnf38, Rnf4, Rnf44, Rnf6, Rpa1, Rpe65, Rpgrip1l, Rpl10a, Rprm, Rprml, Rps6ka2, Rps6kl1, Rsad2, Rsph6a, Rspo3, Rspo4, Rtf1, Rubcn, Rundc3a, Runx1t1, Runx3, S100a2,
S1pr5, Sall3, Samd12, Samm50, Sar1a, Sbk1, Scara5, Cd36, Scn3b, Scn5a, Scrt1, Scrt2, Sdc3, Sec14l2, Sec14l3, Sec14l5, Sec22b, Sec63, Sema3a, Sema6d, Sephs1, Septin11, SERPINA1, Serpinb8, Sertad2,
Set, Setdb2, Sez6, Sfmbt2, Sfrp5, Sft2d3, Sfxn5, Sgcb, Sgcd, Sgk1, Sh2d1b1, Sh2d2a, Sh2d4a, Sh2d5, Sh3pxd2a, Sh3tc2, Shc3, She, Sidt1, Sim2, Sirt3, Sla2, Slamf7, Slc10a2, Slc12a5,
Slc13a2, Slc16a2, Slc16a9, Slc17a9, Slc1a4, Slc22a3, Slc23a1, Slc24a2, Slc25a15, Slc25a17, Slc25a23, Slc25a34, Slc26a2, Slc28a2, Slc2a12, Slc30a8, Slc34a2, Slc35b4, Slc37a3, Slc38a12, Slc39a10, Slc39a13, Slc39a9, Slc48a1, Slc5a9,
Slc6a11, Slc6a17, Slc6a2, Slc6a6, Slc7a14, Slc7a1, Slc7a7, Slc8a3, Slc9a9, SLC9C2, Slco3a1, Slitrk1, Smad1, Smagp, Smap1, Smc1a, Smcr8, Smim12, SMIM21, Smim7, Snap23, Snca, Snph, Sntb2, Snx19,
Snx27, Snx3, Snx30, Sobp, Socs4, Sort1, Sowahd, Sox12, Sp1, Spata13, Spata6, Speg, Spi1, Spopl, Spry3, Spry4, Sptb, Srgap3, Srsf12, Ssr1, Sstr1, St6galnac1, Stard3nl, Stat6, Stau2,
Stc1, Steap2, Stk11ip, Stk35, Stk38l, Ston1, Strada, Strbp, Strn3, Stum, Stx1b, Stxbp5, Sub1, Sulf1, Surf4, Suv39h1, Suz12, Sv2b, Sybu, Synpo2, Syt14, Syt6, Syt7, Sytl5, Tacr1,
Taf4, Taf5l, Tanc1, Tbata, Tbc1d13, Tbc1d2, Tbc1d25, Tbc1d30, Tbc1d8b, Tbcel, TBL1Y, Tcaf1, Tcf19, Tcf4, Tcf7l1, Tchp, Tcl1, Tcp11, Tef, Tet3, Tex264, Tfb1m, Tfdp1, Tfdp2, Tgfb2,
Th, Thbs1, Thsd4, Thsd7a, Thumpd1, Thumpd2, Tigar, Timm10b, Timp2, Tlcd4, Tll2, Tln1, Tlnrd1, Tm2d2, Tm9sf4, Tmc8, Tmcc2, Tmem106a, Tmem129, Tmem132b, Tmem140, Tmem151b, Tmem183a, TMEM183B, Tmem185b,
Tmem215, Tmem229b, Tmem242, Tmem268, Tmem33, Tmem63c, Tmprss13, Tmtc3, Tnfaip3, Tnks, Tnni1, Tnni2, Tnpo2, Tnrc6a, Tns4, TPD52L3, Tpst2, Tpx2, Trem1, Triap1, Trib2, Trib3, Trim35, Trim58, Trim62,
Trpv3, Tsc1, Tsku, Tspan11, Tspan14, Tspan18, Tspan5, Tspoap1, Ttc23, Ttll1, Ttyh3, Tub, Txnip, Txnl4b, Ubash3b, Ube2ql1, Ube4a, Ubfd1, Ubn2, Ubxn2b, Uck2, Unc119b, Urb1, URGCP-MRPS24, Uso1,
Usp13, Usp27x, Usp37, Usp48, Usp6nl, Ust, Vangl2, Vash2, Vcpip1, Vezf1, Vopp1, Vsig10l, Vsig8, Vti1a, Vwa5b1, Vwde, Wasf2, Wbp1l, Wdfy2, Wdr26, Wdr37, Wfdc9, Wipf1, Wipf2, Wnt11,
Wnt4, Wscd1, Wscd2, Wwc1, Xpr1, Ypel2, Ypel4, Zbed4, Zbtb34, Zbtb42, Zc3h11a, Zc3h12a, Zc3h12d, Zdhhc1, Zdhhc21, Zdhhc9, Zfand2b, Zfp280c, Zfp365, Zfp503, Zfp532, Zfp639, Zfp641, Zfp704, Zfp740,
Zfp770, Zfp775, Zfp865, Zfpm2, Zfx, ZFY, Zfyve27, Zgpat, Zic4, Zmiz1, Zmiz2, Zmym2, ZNF169, ZNF469, ZNF75A, ZNF831, ZNF862, Znhit3, Znrf3, Zswim6, Zyg11b, Zyx, Zzef1

Gene set: mmu-miR-5130
